# primary tracheal branch

Organism: Drosophila melanogaster
Source: FlyBase phenotype annotations (phenotypic class, or the anatomical structure affected)

Tracheal branch that is two or more cells (tracheocytes) in circumference. During embryogenesis, primary trachea are formed from the tracheal primordium between stages 11 and 15.

Genes whose perturbation gives this phenotype (1):
- dsb (debris buster): dsb<ko> (first instar larval stage) PMID:28821389

Further genes annotated to more specific terms (159):
Sec5, btl, S, fand, Mipp1, Atpalpha, corset, aft, gammaCOP, wb, kune, deltaCOP, shi, sli, Np, kkv, crp, wun, wg, Gasp, Mmp2, mew, conv, pyd, 2L4333,
sax, Tsf2, exp, Delta, tkv, mir-14, csw, Hs2st, pnt, 2L2181, Src42A, serp, N, mmy, 2L3179, Mad, pck, udt, mbo, dsh, Egfr, 2L0196, Sec24CD, mys, nrv2,
vari, Sec23, spi, 2L3707, verm, short-round, rho, unpg, ple, tnc, crok, 2L4771, cincher, knk, aop, zfh1, Girdin, Mmp1, vvl, 2L3910, gcm, sr, eya, DAAM, bnl,
2L0439, Eogt, Vha13, Blimp-1, 2L0058, ru, dpy, 2L2676, 2L0028, missing-parts, Vhl, constricted, 2L0372, tyn, awd, esg, jing, balloon, obst-A, small-potatoes, Btk, rib, salm, Sdc, InR,
Mcr, 2L2769, 2L1506, Pu, CycA, seq, 2L3191, Lac, nej, form3, 2L3696, sinu, Vps35, sqh, uif, Rab9, sgl, pio, hb, flash-flood, chico, Vha26, 2L3090, sty, GckIII,
stumps, hh, loose-caboose, dap, peb, por, put, rhea, Tb, tin, twi, 2L0128, shg, 2L1687, apn, sano, rtv, Catsup, 2L1693, sog, pasi1, sfl, 2L0445, steeple, arm,
ed, ptc, nst, Chc, wash, Taldo, fj, if, ttk

Identifier: FBbt:00007472
Synonyms: primary branch; primary trachea
Parent terms: is a tracheal branch
Child terms with annotated genes: embryonic/larval tracheal dorsal trunk (130); embryonic/larval tracheal lateral trunk (17); embryonic/larval tracheal transverse connective (14); embryonic/larval dorsal tracheal branch (32); embryonic/larval visceral tracheal branch (11); embryonic/larval ganglionic tracheal branch (27); embryonic/larval fat body tracheal branch (1); pharyngeal tracheal branch (2); cerebral tracheal branch (3); cephalic tracheal branch (2)
